# Kat2b (K(lysine) acetyltransferase 2B)

Organism: Mus musculus
Source: ChIP-Atlas target genes
Method: ChIP-seq peaks within 1 kb of the transcription start site, averaged over public experiments; at most 1,000 genes are listed

Genes ranked by mean peak score (6):
Asmt Rps29 Sspn Oasl1 Bicra Tert
